glycosphingolipid catabolic process
Mus musculus, Gene Ontology annotations

The chemical reactions and pathways resulting in the breakdown of glycosphingolipid, a compound with residues of sphingoid and at least one monosaccharide.

Identifier: GO:0046479
Synonyms: glycosphingolipid breakdown; glycosphingolipid catabolism; glycosphingolipid degradation
Parent terms: is a glycosphingolipid metabolic process; is a glycolipid catabolic process; is a sphingolipid catabolic process
Child terms with annotated genes: ganglioside catabolic process (10); glycosylceramide catabolic process (6)
Aspect: biological process
Evidence codes: IEA electronic annotation; ISO sequence orthology

Genes annotated directly (1):
- Gla (galactosidase, alpha): involved in, ISO; IEA

Further genes annotated to more specific terms (14):
Neu1 Lct Gm2a Psap Neu4 Glb1 Neu2 Arsa Galc Gba1 Neu3 Gba2 Hexa Hexb
